# 15642130-TableS1b

Organism: Homo sapiens
Source: Harmonizome dataset GeneSigDB Published Gene Signatures
Set type: PubMedID
Association: gene-PubMedID associations by PubMedID of publication reporting gene signature
Measurement: association by data aggregation

Genes (142):
- HSPB6 (heat shock protein family B (small) member 6)
- RBP2 (retinol binding protein 2)
- SCD (stearoyl-CoA desaturase)
- PCSK6 (proprotein convertase subtilisin/kexin type 6)
- SLC6A8 (solute carrier family 6 member 8)
- TPSAB1 (tryptase alpha/beta 1)
- PDLIM5 (PDZ and LIM domain 5)
- CYP1A1 (cytochrome P450 family 1 subfamily A member 1)
- PRKAA2 (protein kinase AMP-activated catalytic subunit alpha 2)
- SMPX (small muscle protein X-linked)
- FXYD3 (FXYD domain containing ion transport regulator 3)
- ANGPTL2 (angiopoietin like 2)
- LGR4 (leucine rich repeat containing G protein-coupled receptor 4)
- ANK3 (ankyrin 3)
- HOMER2 (homer scaffold protein 2)
- CYTH3 (cytohesin 3)
- PCBD1 (pterin-4 alpha-carbinolamine dehydratase 1)
- IDE (insulin degrading enzyme)
- HMGCS1 (3-hydroxy-3-methylglutaryl-CoA synthase 1)
- IGFBP2 (insulin like growth factor binding protein 2)
- PHKG1 (phosphorylase kinase catalytic subunit gamma 1)
- CES1 (carboxylesterase 1)
- CDH1 (cadherin 1)
- TNNT1 (troponin T1, slow skeletal type)
- ANXA8 (annexin A8)
- MME (membrane metalloendopeptidase)
- HSPB1 (heat shock protein family B (small) member 1)
- ALDH3A1 (aldehyde dehydrogenase 3 family member A1)
- CLIC3 (CLIC family member 3)
- LGALS7 (galectin 7)
- CSRP3 (cysteine and glycine rich protein 3)
- ASS1 (argininosuccinate synthase 1)
- MPZ (myelin protein zero)
- PDZD2 (PDZ domain containing 2)
- AQP3 (aquaporin 3 (Gill blood group))
- PLPP3 (phospholipid phosphatase 3)
- TRDN (triadin)
- JUP (junction plakoglobin)
- NGEF (neuronal guanine nucleotide exchange factor)
- AQP9 (aquaporin 9)
- OMD (osteomodulin)
- KLF4 (KLF transcription factor 4)
- NMU (neuromedin U)
- ASPG (asparaginase)
- BMP7 (bone morphogenetic protein 7)
- TNNI1 (troponin I1, slow skeletal type)
- ENO3 (enolase 3)
- TYRO3 (TYRO3 protein tyrosine kinase)
- EPCAM (epithelial cell adhesion molecule)
- PFKM (phosphofructokinase, muscle)
- HSPB7 (heat shock protein family B (small) member 7)
- PROM2 (prominin 2)
- AFDN (afadin, adherens junction formation factor)
- MYH7 (myosin heavy chain 7)
- SMPD3 (sphingomyelin phosphodiesterase 3)
- PLS3 (plastin 3)
- TGFA (transforming growth factor alpha)
- AKAP6 (A-kinase anchoring protein 6)
- FMO3 (flavin containing dimethylaniline monoxygenase 3)
- PTGR1 (prostaglandin reductase 1)
- BAMBI (BMP and activin membrane bound inhibitor)
- LYPD3 (LY6/PLAUR domain containing 3)
- TP63 (tumor protein p63)
- ART3 (ADP-ribosyltransferase 3 (inactive))
- TFRC (transferrin receptor)
- CDS1 (CDP-diacylglycerol synthase 1)
- CHAD (chondroadherin)
- PPP3R1 (protein phosphatase 3 regulatory subunit B, alpha)
- EGFR (epidermal growth factor receptor)
- ACKR2 (atypical chemokine receptor 2)
- DEFB1 (defensin beta 1)
- FAT2 (FAT atypical cadherin 2)
- HSPB8 (heat shock protein family B (small) member 8)
- TGM1 (transglutaminase 1)
- ATP9B (ATPase phospholipid transporting 9B)
- GJB3 (gap junction protein beta 3)
- TMPRSS11D (transmembrane serine protease 11D)
- KCNJ12 (potassium inwardly rectifying channel subfamily J member 12)
- AQP5 (aquaporin 5)
- PDLIM3 (PDZ and LIM domain 3)
- KLK8 (kallikrein related peptidase 8)
- HPD (4-hydroxyphenylpyruvate dioxygenase)
- CALB1 (calbindin 1)
- UCHL1 (ubiquitin C-terminal hydrolase L1)
- TNNT2 (troponin T2, cardiac type)
- SCNN1A (sodium channel epithelial 1 subunit alpha)
- CD55 (CD55 molecule (Cromer blood group))
- SERPINB7 (serpin family B member 7)
- S100A1 (S100 calcium binding protein A1)
- HSPA1A (heat shock protein family A (Hsp70) member 1A)
- HSD3B1 (hydroxy-delta-5-steroid dehydrogenase, 3 beta- and steroid delta-isomerase 1)
- TIMP3 (TIMP metallopeptidase inhibitor 3)
- CAV2 (caveolin 2)
- MYL3 (myosin light chain 3)
- NEU2 (neuraminidase 2)
- SLC2A4 (solute carrier family 2 member 4)
- CLIC5 (CLIC family member 5)
- SDC1 (syndecan 1)
- FETUB (fetuin B)
- SQLE (squalene epoxidase)
- GPX2 (glutathione peroxidase 2)
- SERPINB2 (serpin family B member 2)
- GJB2 (gap junction protein beta 2)
- HBEGF (heparin binding EGF like growth factor)
- ABCB6 (ATP binding cassette subfamily B member 6 (LAN blood group))
- KRT15 (keratin 15)
- AQP7 (aquaporin 7)
- PVALB (parvalbumin)
- ITIH3 (inter-alpha-trypsin inhibitor heavy chain 3)
- MUSTN1 (musculoskeletal, embryonic nuclear protein 1)
- ACSBG1 (acyl-CoA synthetase bubblegum family member 1)
- ACAN (aggrecan)
- WNT4 (Wnt family member 4)
- CAV3 (caveolin 3)
- IGF2 (insulin like growth factor 2)
- MYH2 (myosin heavy chain 2)
- CYP17A1 (cytochrome P450 family 17 subfamily A member 1)
- ADH7 (alcohol dehydrogenase 7 (class IV), mu or sigma polypeptide)
- FGFBP1 (fibroblast growth factor binding protein 1)
- RIPK4 (receptor interacting serine/threonine kinase 4)
- ACP3 (acid phosphatase 3)
- GJB6 (gap junction protein beta 6)
- MYO5B (myosin VB)
- GNAI1 (G protein subunit alpha i1)
- CPE (carboxypeptidase E)
- CLTB (clathrin light chain B)
- COL2A1 (collagen type II alpha 1 chain)
- KLHL41 (kelch like family member 41)
- AGT (angiotensinogen)
- DHCR7 (7-dehydrocholesterol reductase)
- IGFBP6 (insulin like growth factor binding protein 6)
- MYF6 (myogenic factor 6)
- FHL1 (four and a half LIM domains 1)
- FEZ1 (fasciculation and elongation protein zeta 1)
- OCM (oncomodulin)
- SPTBN2 (spectrin beta, non-erythrocytic 2)
- DAPK2 (death associated protein kinase 2)
- CASQ2 (calsequestrin 2)
- PGAM2 (phosphoglycerate mutase 2)
- CRYAB (crystallin alpha B)
- GDF10 (growth differentiation factor 10)
- SCN3B (sodium voltage-gated channel beta subunit 3)

Study: PMID:15642130
Link: http://genesigdb.org/genesigdb/signaturedetail.jsp?signatureId=15642130-TableS1b
